Leishmaniasis, Visceral
Homo sapiens, Harmonizome dataset HuGE Navigator Gene-Phenotype Associations

Set type: phenotype
Association: gene-phenotype associations by automated GWAS curation
Measurement: genetic association by text-mining

Genes (29):
CCL1 CCL16 CD28 CXCL8 CXCR1 CXCR2 DLL1 ERMARD FAM120B HLA-DQA1 HLA-DQB1 HLA-DRB1 HSPA1L HSPA2 IFNG IFNGR1 IL10 IL15 IL1B IL2RB LTA MBL2 PHF10 PSMB1 SLC11A1
TBP TGFB1 TLR4 TNF
